Set: dense core granule
Species: Homo sapiens
Database: Harmonizome dataset COMPARTMENTS Curated Protein Localization Evidence Scores
Description: Electron-dense organelle with a granular internal matrix; contains proteins destined to be secreted. (Gene Ontology, GO_0031045)
Set type: cellular component
Association: protein-cellular component associations by integrating evidence from manual literature curation
Measurement: association by literature curation

Genes (10):
MYRIP ADAM8 CRHBP SYT7 SYT5 SYT4 SYT1 SYT9 SLC18A2 VPS13A
